alpha-1,4-glucosidase activity
Xenopus laevis, Gene Ontology annotations

Catalysis of the hydrolysis of terminal, non-reducing alpha-(1->4)-linked alpha-D-glucose residues with release of alpha-D-glucose.

Identifier: GO:0004558
Parent terms: is a alpha-glucosidase activity
Aspect: molecular function
Evidence codes: IEA electronic annotation

Genes annotated directly (1):
- si.L (sucrase-isomaltase L homeolog): enables, IEA
